proteinaceous extracellular matrix
Homo sapiens, Harmonizome dataset GO Cellular Component Annotations 2015

A layer consisting mainly of proteins (especially collagen) and glycosaminoglycans (mostly as proteoglycans) that forms a sheet underlying or overlying cells such as endothelial and epithelial cells. The proteins are secreted by cells in the vicinity. An example of this component is found in Mus musculus. (Gene Ontology, GO_0005578)

Link: http://amigo.geneontology.org/amigo/term/GO:0005578
Set type: cellular component

Genes (242):
LTBP1, TIMP1, COL6A5, CRTAC1, LGALS1, MMP2, BGN, ADAMTSL2, MMP17, ADAMTSL1, GFOD2, MMP9, COL9A3, DPT, IMPG2, ADAMTSL4, CALR, CCN6, P3H1, ADAMTS6, AMBN, WNT3A, COL8A2, LAMA1, WNT6,
BCAN, EMILIN1, TECTB, ADAMTS9, ELN, MMP13, GPC1, FMOD, NCAN, COL21A1, MMP3, RELN, ADAMTS7, MMP19, GPC4, COCH, COL6A3, CPA6, CPZ, TFPI2, MATN1, CRISP3, DSPP, LGALS3, COL9A1,
HAPLN1, SPON1, ADAMTSL5, AMELY, PODN, ZP2, MUC4, ADAMTS17, NAV2, COL6A6, NYX, CCN1, SPARCL1, PI3, MMP23B, WNT8A, WNT10B, EGFLAM, TECTA, AMELX, ZG16, VIT, MMP7, ADAMTS2, RBP3,
EMILIN3, UCMA, WNT7B, MMP12, GPC3, ADAMTS13, MMP25, WNT1, LGALS3BP, FBN1, TGFBR3, GPC2, KAZALD1, SFTPA2, IMPG1, MMP11, SOST, FBLN7, EMID1, PTPRZ1, VEGFA, MMP10, FBLN5, TFF3, COL19A1,
ADAMTS20, ADAMTS5, MEPE, SPOCK2, VWC2, WNT3, VTN, CHADL, ECM2, CCN5, MATN3, PXDN, BMP1, WNT7A, ANGPTL4, CCN3, LUM, ADAMTS8, CCDC80, SERPINA1, MATN2, SPOCK1, OTOA, ADAMTS12, TFIP11,
CD248, TIMP3, SPOCK3, TNFRSF11B, MAMDC2, TIMP4, LOX, OTOG, ADAMTS3, ZP4, WNT2B, TNN, TIMP2, WNT5A, FLRT2, COL10A1, FGF1, GPC5, GPLD1, TNXB, ABI3BP, CCN2, VCAN, FBLN2, ADAMTS15,
COL6A2, WNT2, WNT8B, TNC, LTBP2, NTN3, FBN3, PRELP, NPNT, COL14A1, CCN4, HAPLN2, ZP3, MMP28, MMP8, CHI3L1, FLRT3, HAPLN3, CILP, CTHRC1, ZP1, SFRP1, HAPLN4, ASPN, LTBP4,
CRTAP, SMOC2, MGP, WNT10A, FBN2, COL9A2, PODNL1, MMP16, OGN, COL24A1, LAMC3, CHAD, TNR, SFTPD, VWA1, ADAMTS4, ENAM, WNT9B, EMILIN2, WNT11, COMP, CNMD, WNT9A, FBLN1, OMD,
RPTN, KERA, MMP1, CCBE1, VWF, EPYC, WNT16, EFEMP1, C6orf15, MMP20, WNT5B, ADAMTS16, ADAMTS14, ECM1, OPTC, SBSPON, CILP2, COL22A1, ANOS1, ADAMTSL3, BMP4, POSTN, TGFB1, COL26A1, TGFBI,
ADAMTS18, PRSS36, CHL1, ADAMTS19, WNT4, MMP26, SPON2, DMP1, MMP24, FLRT1, MYOC, DMBT1, GPC6, AMTN, SFTPA1, COL16A1, HPSE2
